# gga-miR-1778

Organism: Gallus gallus
Source: miRDB v6.0
Method: targets predicted by MirTarget, scored from 50 to 100; a score above 80 is most likely real

Predicted targets, score 80 to 90 (60):
- ABCB10 (ATP binding cassette subfamily B member 10)
- ARHGEF9 (Cdc42 guanine nucleotide exchange factor 9)
- ATF6B (activating transcription factor 6 beta)
- BTF3L4 (basic transcription factor 3 like 4)
- CCNYL1 (cyclin Y like 1)
- CNP3 (C-type natriuretic peptide 3)
- COMTD1 (catechol-O-methyltransferase domain containing 1)
- CTNNBIP1 (catenin beta interacting protein 1)
- CUTC (cutC copper transporter)
- DLX3 (distal-less homeobox 3)
- DTX3L (deltex E3 ubiquitin ligase 3L)
- DYNC1LI2 (dynein cytoplasmic 1 light intermediate chain 2)
- ERLIN1 (ER lipid raft associated 1)
- FAM78A (family with sequence similarity 78 member A)
- FGF19 (fibroblast growth factor 19)
- GFPT1 (glutamine--fructose-6-phosphate transaminase 1)
- GNS (glucosamine (N-acetyl)-6-sulfatase)
- GSTZ1 (glutathione S-transferase zeta 1)
- H3C38 (H3 clustered histone 38)
- IGF2BP3 (insulin like growth factor 2 mRNA binding protein 3)
- IGSF6 (immunoglobulin superfamily member 6)
- JCAD (junctional cadherin 5 associated)
- KAZALD1 (Kazal type serine peptidase inhibitor domain 1)
- KIF26B (kinesin family member 26B)
- KIF3B (kinesin family member 3B)
- LMF1 (lipase maturation factor 1)
- LRRC55 (leucine rich repeat containing 55)
- LYG4 (lysozyme g4)
- LYSMD3 (LysM domain containing 3)
- MAGI2 (membrane associated guanylate kinase, WW and PDZ domain containing 2)
- MARCHF4 (membrane associated ring-CH-type finger 4)
- MEX3B (mex-3 homolog B (C. elegans))
- MFAP5 (microfibrillar associated protein 5)
- MRPL53 (mitochondrial ribosomal protein L53)
- MTSS1L (MTSS1L, I-BAR domain containing)
- MYOZ3 (myozenin 3)
- NCOR1 (nuclear receptor corepressor 1)
- PGAP6 (post-GPI attachment to proteins 6)
- PIK3AP1 (phosphoinositide-3-kinase adaptor protein 1)
- PITPNB (phosphatidylinositol transfer protein beta)
- PLAGL2 (PLAG1 like zinc finger 2)
- PPM1L (protein phosphatase, Mg2+/Mn2+ dependent 1L)
- PRKCA (protein kinase C alpha)
- PTP4A3 (protein tyrosine phosphatase 4A3)
- RAB1B (RAB1B, member RAS oncogene family)
- RAPGEF5 (Rap guanine nucleotide exchange factor 5)
- SBNO2 (strawberry notch homolog 2)
- SCNN1D (sodium channel epithelial 1 delta subunit)
- SLC39A6 (solute carrier family 39 member 6)
- SLC41A2 (solute carrier family 41 member 2)
- SLC45A3 (solute carrier family 45 member 3)
- SMAP1 (small ArfGAP 1)
- TIMP3 (TIMP metallopeptidase inhibitor 3)
- TNS4 (tensin 4)
- TRA2A (transformer 2 alpha homolog)
- TRABD2B (TraB domain containing 2B)
- TTC9 (tetratricopeptide repeat domain 9)
- VAV3 (vav 3 guanine nucleotide exchange factor)
- WDR33 (WD repeat domain 33)
- WISP2 (WNT1 inducible signaling pathway protein 2)

Predicted targets, score 90 to 100 (20):
- CLTCL1 (clathrin, heavy chain-like 1)
- LOC771560 (cytosolic phospholipase A2 epsilon-like)
- EPHA3 (EPH receptor A3)
- PBX1 (PBX homeobox 1)
- ELFN2 (extracellular leucine rich repeat and fibronectin type III domain containing 2)
- XKR6 (XK related 6)
- ZC4H2 (zinc finger C4H2-type containing)
- MAML1 (mastermind like transcriptional coactivator 1)
- DCAF1 (DDB1 and CUL4 associated factor 1)
- TRIM41 (tripartite motif containing 41, MHCB region)
- HSD3B7L (hydroxy-delta-5-steroid dehydrogenase, 3 beta- and steroid delta-isomerase 7 like)
- NAA25 (N(alpha)-acetyltransferase 25, NatB auxiliary subunit)
- SLC22A13L (solute carrier family 22 member 13-like)
- RXFP1 (relaxin/insulin like family peptide receptor 1)
- PATZ1 (POZ/BTB and AT hook containing zinc finger 1)
- CHP1 (calcineurin like EF-hand protein 1)
- CAPZA2 (capping actin protein of muscle Z-line alpha subunit 2)
- VAMP1 (vesicle-associated membrane protein 1 (synaptobrevin 1))
- STX19 (syntaxin 19)
- UTRN (utrophin)

Transcript models since retired from RefSeq, score 80 or more (48):
XM_004938101, XM_004938532, XM_004946810, XM_004946815, XM_004946817, XM_015274672, XM_015275701, XM_015275740, XM_015275741, XM_015275742, XM_015275744, XM_015275746, XM_015275747, XM_015276047, XM_015276057, XM_015276061, XM_015276069, XM_015276078, XM_015276082, XM_015276084, XM_015276088, XM_015279208, XM_015279211, XM_015279212, XM_015283993,
XM_015286035, XM_015286928, XM_015288333, XM_015288338, XM_015288343, XM_015289359, XM_015289955, XM_015290241, XM_015292825, XM_015293232, XM_015296366, XM_015296394, XM_015296458, XM_015297072, XM_015299072, XM_015299073, XM_015299075, XM_015299077, XM_015299078, XM_015299079, XM_417073, XM_418719, XM_425837
